GOBP_PYRIMIDINE_NUCLEOBASE_BIOSYNTHETIC_PROCESS
Mus musculus, MSigDB 2026.2.Mm, GO biological process

pyrimidine nucleobase biosynthetic process

Exact source: GO:0019856

Members (10):
Mtor Cad Ctps2 Dhodh Cmpk1 Ctps1 Umps Tyms Cps1 Shmt1
